Gene list: ARNT
Species: Homo sapiens
Database: Harmonizome dataset ChEA Transcription Factor Targets
Description: aryl hydrocarbon receptor nuclear translocator. This gene encodes a protein containing a basic helix-loop-helix domain and two characteristic PAS domains along with a PAC domain. The encoded protein binds to ligand-bound aryl hydrocarbon receptor and aids in the movement of this complex to the nucleus, where it promotes the expression of genes involved in xenobiotic metabolism. This protein is also a co-factor for transcriptional regulation by hypoxia-inducible factor 1. Chromosomal translocation of this locus with the ETV6 (ets variant 6) gene on chromosome 12 have been described in leukemias. Alternative splicing results in multiple transcript variants. [provided by RefSeq, Oct 2013] (NCBI Entrez Gene Database, 405)
Link: http://www.ncbi.nlm.nih.gov/gene/405
Set type: transcription factor
Association: target gene-transcription factor associations from low-throughput or high-throughput transcription factor functional studies
Measurement: association by data aggregation

Genes (987):
A4GALT, ABCA4, ABCC4, ABCC5, ABHD12B, ABHD17C, ABHD2, ABLIM3, ACKR3, ACOXL, ACTRT1, ADAM12, ADAMTS15, ADAMTS17, ADAMTS9, ADAMTSL3, ADD2, ADGRF1, ADGRG7, ADGRL2, ADK, AGBL1, AGO3, AGR3, AHDC1,
AHI1, AKR1B1, ALDH1A3, ALDH1L1, ALDH3B2, ALG10, ALPI, ALS2CL, AMN1, ANKRD13C, ANKRD29, ANKRD40CL, ANO1, ANO4, AOPEP, AP4E1, APBB2, AR, ARB2A, AREG, ARFIP1, ARGLU1, ARHGAP21, ARHGAP24, ARHGAP5,
ARHGEF10, ARHGEF26, ARID2, ARL4C, ARL5B, ARPC2, ARSG, ASAP1, ASB2, ASB7, ASCC2, ASS1, ATP10B, ATP11A, ATP1B1, ATP4B, ATP6V1G3, ATP8A2, ATP8B4, ATP9A, ATXN1, ATXN7L1, AUTS2, AWAT1, AXDND1,
BACE2, BANP, BARX1, BASP1, BCAS3, BCL2, BCL6, BCOR, BCORL1, BEND5, BLTP3A, BMERB1, BMF, BMP7, BMPR1B, BMPR2, BMS1P18, BOD1, BPIFA4P, BRD7, BRWD1, BTBD3, BUB3, BZW2, C12orf42,
C12orf75, C16orf82, C1QTNF9B, C4orf33, C5orf22, C6orf132, C6orf141, C8orf34, CABLES1, CACNA1D, CACNG6, CALM2, CALR3, CARD14, CBFA2T3, CBX5, CCDC170, CCDC185, CCDC70, CCDC74A, CCNB1IP1, CCND1, CCNJL, CCR7, CD180,
CD7, CD99L2, CDC42SE1, CDH12, CDH4, CDH6, CDK15, CDK6, CDKAL1, CDKL4, CDKN2B-AS1, CDX2, CDYL2, CEACAM6, CELSR1, CEMIP, CEMIP2, CEP112, CEP295, CFAP161, CFAP418, CHD2, CHM, CHN2, CHRM1,
CHST11, CHURC1, CIBAR2, CITED2, CLEC14A, CLMN, CLSTN2, CMTM8, CNBD1, CNOT11, CNR1, CNTNAP4, CNTNAP5, COL18A1, COL26A1, COQ4, COTL1, COX6C, COX7A2L, CP, CPEB2, CPEB4, CPXM2, CRB2, CRISP2,
CRISPLD2, CSNK1G3, CST5, CT62, CTDP1, CTNNA1, CTPS2, CUX1, CWH43, CXADR, CXCL12, CYP1A1, CYP1A2, CYP1B1, CYP4B1, CYP4F29P, DAB2, DCAF7, DCAF8L2, DCLK1, DDIT4, DDR2, DEGS1, DEPTOR, DHCR7,
DHRS2, DICER1, DIP2B, DIPK1C, DIRC3, DISC1, DLG2, DLG5, DLL1, DNAH5, DNAJB6, DNAJB9, DNAJC1, DNAJC5B, DNM1P46, DNM3, DNMBP, DNMT3L, DNPEP, DOK5, DOK6, DPY19L1, DRD1, DSCAM, DSCR8,
DST, DUSP16, DUSP4, DYNC1LI1, E2F6, EAPP, EBF1, EDC3, EDIL3, EDN1, EEIG1, EEIG2, EFEMP1, EFNA5, EFR3B, EGFEM1P, EGFR, EHD4, EIF3H, ELAC2, ELF3, ELF4, ELL, EML4, EML6,
EMX1, ENPP1, ENTPD3, EPAS1, EPC1, EPHA4, ERC2, ERCC6, ERCC6L2-AS1, ESR1, EVL, EXT2, EYA2, EYS, F8A1, FAAH2, FAM107B, FAM120B, FAM151B, FAM153CP, FAM167A-AS1, FAM174B, FAM178B, FAM3D, FAM47C,
FAM53B, FAM81B, FANCC, FAT2, FAXDC2, FBLN2, FBP1, FBXO21, FBXO31, FBXO33, FBXW7, FBXW8, FER1L6, FGD2, FGD5, FGF3, FGFR2, FHIT, FIGN, FILIP1L, FLRT2, FLVCR2, FMN1, FMN2, FN1,
FNDC3B, FOS, FOSL2, FOXB1, FOXG1, FOXL1, FOXN3, FOXN4, FOXP1, FRAT1, FREM2, FRMD4A, FRMD5, FSCB, FSIP1, FTO, FXR1, FZD1, FZD10, GABRB3, GALNT10, GALNTL6, GAPVD1, GBE1, GDF15,
GFOD2, GGTLC1, GLDN, GLG1, GLRA4, GMPR, GNA14, GNG12, GNLY, GP2, GPAT3, GPAT4, GPATCH2, GPC6, GPD2, GPR26, GPR45, GPRC5C, GPX3, GRB14, GRHL1, GRHL2, GRIA2, GRIA4, GRIK2,
GRM4, GSE1, GSTM5, GSTP1, GULP1, HAAO, HBS1L, HCRTR2, HDAC5, HDGFL3, HEBP1, HECW2, HES1, HEY1, HEY2, HIF1AN, HIF3A, HK1, HLCS, HMHB1, HS3ST4, HS6ST3, HSF2BP, HTR1E, HTR7,
ICOSLG, ID4, IGF1R, IGFBP5, IGHMBP2, IGSF3, IKZF3, IL16, IL1R2, IL1RAPL1, IL1RAPL2, IL6, IL6R, IMMP2L, INHBB, INPP5F, INSC, INSIG1, IPCEF1, IQCH, IQCJ, IQSEC2, IRF2BP2, IRF2BPL, IRGM,
IRS1, ITGA8, ITGB6, ITPK1, JARID2, JDP2, JMY, JUN, KAT2B, KAT6B, KATNIP, KCMF1, KCNB2, KCNC2, KCNE2, KCNF1, KCNJ3, KCNJ6, KCNK2, KCNK9, KCNU1, KCNV1, KCTD8, KIAA1549, KIF5C,
KIZ, KLF12, KLF4, KLHDC4, KLHL13, KLHL25, KLHL36, KLHL4, KNTC1, KPNA1, KRR1, KRT18, KRT31, KRT33A, KRT5, KRT81, KSR1, L3MBTL3, LAMB1, LCOR, LDLRAD1, LDLRAD3, LEF1, LEO1, LEPR,
LGR4, LHFPL2, LIMA1, LIN7A, LINC00589, LINC00593, LINC01550, LINC02694, LINC02860, LINC02913, LIPC, LITAF, LMO7, LPIN1, LRATD2, LRFN5, LRIG3, LRP1B, LRP5, LRRC4C, LRRC69, LSM3, LYPD5, LYPD6B, LYPLAL1,
LYST, LYZL1, LYZL2, MACROD2, MAGEB2, MAP10, MAP3K7, MAP3K9, MAP4K3, MAPKAP1, MAX, MB, MB21D2, MBP, MCEE, MCHR1, MCHR2, MCM4, MDM4, MEAK7, MED13L, MEF2A, MEIS1, MESP1, METAP1D,
MFSD1, MFSD6, MIAT, MID1IP1, MINDY4, MIR135A2, MIR138-1, MIR146A, MIR147A, MIR181A1, MIR21, MIR24-2, MIR548A3, MIR802, MIR99AHG, MKX, MLPH, MPDZ, MPHOSPH6, MPRIP, MREG, MRO, MRPS22, MRPS28, MRPS9,
MRTFB, MS4A7, MSI2, MSX2, MYB, MYL10, MYLK3, MYO16, MYO18B, MYO1B, MYO3B, MYOD1, MYOF, N4BP3, NAALADL2, NACA2, NAIF1, NALF1, NAXD, NBEA, NBPF1, NCCRP1, NCKAP5, NCOA2, NCOA3,
NDUFAF6, NECAB1, NECTIN1, NECTIN3, NEDD9, NEUROG2, NFE2L1, NFE2L2, NFRKB, NFX1, NHS, NHSL1, NIN, NINL, NMT1, NNT, NOD1, NOVA1, NPBWR2, NPEPPS, NPY5R, NR2F2, NR3C1, NR4A2, NRCAM,
NRIP1, NRP1, NRSN1, NRXN1, NSUN6, NTN4, NTRK3, NUAK1, NUDT7, NUP35, NYAP2, OBSL1, ODAD2, ODAM, ODC1, OGDH, ONECUT1, OR13H1, OR4H12P, OR4Q3, OR5K1, OR6B3, OR7E156P, OR8S1, OSBPL11,
OSCP1, OSR1, OTULINL, OXSR1, P2RY2, P2RY6, P3H4, PA2G4P4, PABPC3, PADI1, PADI3, PAK1, PAK2, PARD6B, PARN, PARP4, PAX1, PAX2, PAX5, PCBP3, PCDH18, PCGEM1, PCLO, PDE8B, PDE9A,
PDPR, PDXK, PDZRN3, PEDS1, PERP, PFDN1, PGS1, PHACTR1, PHF14, PHF20L1, PHLDA1, PIEZO2, PIK3C2B, PIK3C2G, PIK3R1, PIP5KL1, PISD, PITPNC1, PITPNM2, PKN2, PLA2G6, PLAAT2, PLAC1, PLEC, PLEK2,
PLEKHA7, PLEKHF1, PLPP7, PNPLA7, POC1B, POGLUT3, POLR3GL, POM121L1P, POU2AF1, POU2F3, POU3F4, PPARG, PPP1R2, PPP1R26, PPP1R2C, PPP2R3C, PPP2R5C, PPP3CA, PRDM1, PRDM15, PRELID2, PREX1, PRIMA1, PRKAG2, PRKCH,
PRLR, PROK2, PRPS1, PRRC2B, PRUNE2, PSAT1, PSG6, PSPC1, PTBP2, PTGDR, PTPN1, PTPN21, PTPRJ, PTPRK, PTPRN2, PUS10, PVT1, PXDNL, PYGL, RAB10, RAB37, RAB3B, RAB3GAP2, RAB4A, RAB5C,
RAB9BP1, RABGAP1L, RAD23B, RAI1, RAI14, RAPGEF1, RARA, RARRES1, RASGRF2, RASSF8, RBM20, RBM5, RBPJ, RCC2, RECQL5, RERG, RERGL, RFC3, RFLNA, RFX8, RGN, RGS10, RGS6, RIN2, RIPOR2,
RIPOR3, RMI2, RND3, RNF150, RNF182, RNF43, RNGTT, ROBO1, ROBO2, RPL3, RPRM, RPTOR, RRAGC, RRS1, RTL4, RTP5, RUNX1, RUNX2, S100A4, SALL1, SALL4, SAMD12, SAP30L, SARNP, SBK2,
SEC61B, SEMA3B, SEMA3C, SEMA3F, SERPINA5, SESN1, SFI1, SFTA1P, SGPP1, SH2D4B, SH3RF2, SHB, SHC4, SHH, SHISA7, SHROOM3, SI, SIDT1, SIGLEC15, SIM1, SIPA1L2, SIPA1L3, SLC12A5, SLC16A14, SLC16A7,
SLC17A5, SLC1A2, SLC1A3, SLC1A7, SLC24A3, SLC25A17, SLC25A29, SLC27A2, SLC30A1, SLC35F3, SLC37A3, SLC38A1, SLC38A2, SLC39A11, SLC3A1, SLC44A1, SLC44A2, SLC4A3, SLC5A6, SLC7A5, SLC9A1, SLC9A7, SLCO2A1, SLCO4C1, SMAD6,
SNAR-E, SNTG1, SNX12, SNX25, SNX29, SOCS2, SOD3, SORBS3, SORL1, SOS1, SOX2-OT, SOX6, SPAG16, SPAG17, SPARC, SPATS2L, SPDEF, SPG7, SPHKAP, SPIDR, SPINDOC, SPIRE1, SPIRE2, SPMIP3, SPRING1,
SPTBN1, SPTSSB, SQOR, SRGAP1, SRPK2, SRSF6, SSBP2, SSTR1, SSTR4, ST3GAL1, ST8SIA4, STARD13, STAU2, STC2, STPG1, STRIP2, STXBP6, SUGCT, SUGT1P1, SULF2, SUMO1P1, SUPT16H, SUPT3H, SUSD1, SV2B,
SYCP2, SYK, SYNJ2, SYPL1, SYT10, SYT12, TAFA2, TAMM41, TAOK1, TAX1BP1, TBC1D22A, TBC1D8, TBCC, TBL1XR1, TBX3, TBXAS1, TCEANC, TCF25, TCF7L2, TEAD1, TEKT5, TENM2, TENM4, TENT5A, TES,
TESK2, TET2, TFAP2A, TFAP2C, TFF1, TGFB2, TGFBI, THADA, THOC2, THRB, THUMPD2, TLE1, TLE3, TLE4, TLN2, TLR8, TMEM120B, TMEM123, TMEM150C, TMEM161B, TMEM165, TMEM229B, TMEM45B, TMEM97, TMTC2,
TNC, TNMD, TNP1, TNS1, TNS3, TOP1, TP63, TPCN1, TPRG1, TRAFD1, TRAM1, TRAM1L1, TRH, TRIB2, TRIM37, TRIM55, TRIO, TRIQK, TRPS1, TSHZ2, TSKU, TSNARE1, TSPEAR, TTC23L, TTC3,
TTC39A, TTC39B, TTC8, TTLL7, TUFT1, TXN2, TXNRD1, UACA, UBC, UBE2G2, UBE3A, UMODL1, USP24, USP25, USP3, VAC14, VAPA, VIPR1, VMP1, VOPP1, VPS13D, VSTM2A, VWA5B1, WASL, WDFY2,
WDFY4, WDSUB1, WFDC1, WFDC10B, WIPF1, WIZ, WLS, WNT9A, WWC1, WWP1, XIAP, XRN2, XYLT1, YEATS2, YPEL2, ZBTB38, ZC3H7A, ZCCHC8, ZCWPW2, ZFHX3, ZKSCAN1, ZMYM2, ZNF184, ZNF2, ZNF302,
ZNF516, ZNF548, ZNF580, ZNF608, ZNF662, ZNF674, ZNF710, ZNF804B, ZNF85, ZNRF1, ZPLD1, ZWINT
